adult antennal lobe projection neuron VA7l adPN
Drosophila melanogaster, Alliance of Genome Resources curated wild-type expression

Adult uniglomerular antennal lobe projection neuron from the ad neuroblast lineage with dendrites that mainly innervate antennal lobe glomerulus VA7l. It is born from the 13th division of neuroblast ALad1 during embryogenesis (Yu et al., 2010). There is one of these per hemisphere, it fasciculates with the medial antennal lobe tract and it is cholinergic (Bates et al., 2020).

Identifier: FBbt:00007448
Synonyms: VA7l adPN; VA7l_adPN
Parent terms: is a persistent antennal lobe projection neuron; is a adult olfactory projection neuron; is a antennal lobe projection neuron to mushroom body; is a adult antennal lobe projection neuron to lateral horn; is a adult cholinergic neuron; is a adult uniglomerular antennal lobe projection neuron adPN

Genes expressed here (1):
- acj6 (abnormal chemosensory jump 6): (adult stage, in situ reporter) PMID:20808769
